# GSK3A (glycogen synthase kinase 3 alpha)

Organism: Homo sapiens
Source: KEA3, PhosphoNetworks.rawKSI library
Content: substrates found on protein microarrays (PhosphoNetworks)

Substrates (65):
- ABI2 (abl interactor 2)
- ALDOC (aldolase, fructose-bisphosphate C)
- ANKS1A (ankyrin repeat and sterile alpha motif domain containing 1A)
- ASAP2 (ArfGAP with SH3 domain, ankyrin repeat and PH domain 2)
- BCL3 (BCL3 transcription coactivator)
- BFAR (bifunctional apoptosis regulator)
- BMI1 (BMI1 proto-oncogene, polycomb ring finger)
- CDK9 (cyclin dependent kinase 9)
- CSDE1 (cold shock domain containing E1)
- CSRP3 (cysteine and glycine rich protein 3)
- CTTN (cortactin)
- EIF4B (eukaryotic translation initiation factor 4B)
- EIF4ENIF1 (eukaryotic translation initiation factor 4E nuclear import factor 1)
- EIF4G3 (eukaryotic translation initiation factor 4 gamma 3)
- EIF4H (eukaryotic translation initiation factor 4H)
- ERCC6L (ERCC excision repair 6 like DNA helicase)
- ERF (ETS2 repressor factor)
- EXOSC7 (exosome component 7)
- EZH1 (enhancer of zeste 1 polycomb repressive complex 2 subunit)
- FIP1L1 (factor interacting with PAPOLA and CPSF1)
- GPBP1 (GC-rich promoter binding protein 1)
- GPBP1L1 (GC-rich promoter binding protein 1 like 1)
- HLCS (holocarboxylase synthetase)
- HOXD3 (homeobox D3)
- KHDC4 (KH domain containing 4, pre-mRNA splicing factor)
- KHDRBS2 (KH RNA binding domain containing, signal transduction associated 2)
- LARP1 (La ribonucleoprotein 1, translational regulator)
- LARP6 (La ribonucleoprotein 6, translational regulator)
- LAS1L (LAS1 like ribosome biogenesis factor)
- LUZP1 (leucine zipper protein 1)
- MAGEB6 (MAGE family member B6)
- MLX (MAX dimerization protein MLX)
- MYRF (myelin regulatory factor)
- NEUROD1 (neuronal differentiation 1)
- NFATC4 (nuclear factor of activated T cells 4)
- NMRAL1 (NmrA like redox sensor 1)
- PAGE4 (PAGE family member 4)
- PER1 (period circadian regulator 1)
- POLR3D (RNA polymerase III subunit D)
- POP7 (POP7 ribonuclease P/MRP subunit)
- PPP1R13L (protein phosphatase 1 regulatory subunit 13 like)
- PQBP1 (polyglutamine binding protein 1)
- R3HDM2 (R3H domain containing 2)
- RPA2 (replication protein A2)
- RSBN1 (round spermatid basic protein 1)
- RUNX1T1 (RUNX1 partner transcriptional co-repressor 1)
- RXRA (retinoid X receptor alpha)
- SRSF1 (serine and arginine rich splicing factor 1)
- STK26 (serine/threonine kinase 26)
- SUFU (SUFU negative regulator of hedgehog signaling)
- TAF6 (TATA-box binding protein associated factor 6)
- TBC1D10B (TBC1 domain family member 10B)
- TCF4 (transcription factor 4)
- TERF2IP (TERF2 interacting protein)
- TFAM (transcription factor A, mitochondrial)
- TMIGD2 (transmembrane and immunoglobulin domain containing 2)
- TOX (thymocyte selection associated high mobility group box)
- TSC22D4 (TSC22 domain family member 4)
- TTF2 (transcription termination factor 2)
- WDR45B (WD repeat domain 45B)
- WWTR1 (WW domain containing transcription regulator 1)
- XRCC1 (X-ray repair cross complementing 1)
- XRCC4 (X-ray repair cross complementing 4)
- ZCCHC8 (zinc finger CCHC-type containing 8)
- ZYX (zyxin)
